Relations of Homo sapiens ITGB7 in MSigDB transcription factor motif sets, through Pathway Commons

ITGB7 has its expression controlled by CBFA2T2; CBFA2T3; ELF1; ELK1; ETS1; ETS2; GABPA; GABPB2; IRF1; IRF7; PAX4; PTF1A; RUNX1; SPI1.